GO term: mitotic cytokinesis checkpoint signaling
Species: Nakaseomyces glabratus CBS 138
Database: Gene Ontology annotations
Description: A signaling process that contributes to a mitotic cell cycle checkpoint that detects a defect in cytokinesis and prevents further rounds of nuclear division until cytokinesis is completed.
Identifier: GO:0044878
Synonyms: mitotic cytokinesis checkpoint; signal transduction involved in mitotic cytokinesis checkpoint; signaling pathway involved in mitotic cytokinesis checkpoint; signalling cascade involved in mitotic cytokinesis checkpoint
Parent terms: is a mitotic cell cycle checkpoint signaling; is a negative regulation of G2/M transition of mitotic cell cycle
Aspect: biological process
Evidence codes: IEA electronic annotation

Genes annotated directly (3):
- BMH1(B): acts upstream of or within, IEA
- CAGL0G03047g: acts upstream of or within, IEA
- CAGL0I09064g: acts upstream of or within, IEA
